Organism: Homo sapiens
Source: ChEA3 tissue library, colon
Content: genes co-expressed with the factor in samples of this tissue

Co-expressed genes (300):
SON, KMT2D, EP400, PRRC2C, SETD5, ARID1A, YLPM1, EP300, CREBBP, SRCAP, TNRC6A, KMT2A, ANKRD11, TET3, SRRM2, SETD2, TRRAP, MED13L, LARP4B, ZNF609, ATP2A2, PRPF8, FOXJ3, BPTF, ASXL2,
KAT6A, QSER1, MDC1, HUWE1, MKI67, UBR4, HCFC1, RFX7, NFAT5, SNRNP200, LATS1, ADNP, SFSWAP, PRRC2B, ATXN7, NCOA6, SUPT6H, KDM3B, NIPBL, AGO2, OTUD4, CDK12, GPATCH8, ZCCHC14, PPRC1,
ATXN1L, ZKSCAN8, NSD3, SIN3A, ZNF318, ZNF142, SCAF4, POM121, ANKHD1, ANKRD17, ANKRD40, GBF1, POM121C, MTOR, DCAF1, HIPK2, SMG7, POLR2A, EIF3A, SMARCC2, TASOR2, BOD1L1, MAML1, GTF3C1, KANSL1,
TOP1, SETD1A, FBXO11, SOS1, LARP1, NSD2, SMARCC1, BCL9L, PNN, RBM25, SRRM1, SKI, ITPR3, HECTD4, ZC3H13, BCORL1, DIAPH1, CTD-2010I16.1, HERC2, KDM2A, TSSK4, ASH1L, NBPF19, PRP4K, FAM193A,
KMT2C, DDX46, NBPF10, EIF4G1, UBP1, PSME4, PHRF1, ANKRD52, FNBP4, ZNF592, HELZ, NUP153, HNRNPA3, SEC16A, CASP2, PPTC7, CELF1, BRD2, DDX42, RP11-397J20.1, RP11-274B21.1, ZBED4, CBL, KMT2E, TLK2,
BRD4, RBM26, AKAP12, TP53BP2, MTX3, HNRNPU, SMG1, KHSRP, INO80, POGZ, DNMBP, SETD1B, ARHGEF11, TRIO, DDI2, HNRNPD, NSD1, HIPK1, TUBGCP3, UBE2O, WDR26, CSPP1, SYNCRIP, EBAG9P1, TRIP12,
PAK2, TENT4A, DIDO1, DCAF7, BICRAL, CSNK2A2, DOT1L, PHF8, WNK1, SF3A1, USP7, DDX5, JARID2, PABPC4, NALF2, RUFY3, PUM2, TMEM131, RP11-21I4.3, ELK4, ACIN1, SMG6, CRAMP1, PRRC2A, BAZ2A,
B4GALT5, CHD7, PDP1, CBX5, JMJD1C, WAC, RNF111, CHD4, PCNT, SRSF6, MYSM1, STRN, USP24, KRTAP2-5P, PRR12, USP36, MACF1, TP53BP1, KAT6B, ABCC1, SCAF11, ZFC3H1, NR2C2, NOTCH2, CNOT6,
SRP68, MTCL2, UPF1, PRDM4, RREB1, USF3, RSF1, HSP90AB1, EZR, STK35, SETX, ZCCHC2, ERC1, SMARCA4, HIVEP1, UBN2, CEP95, GTF3C4, WASH5P, PRR14L, MAGEA2, SAMD4B, ELFN2, SMC1A, TAF4,
SMC5, BRD1, ZMYM4, SLTM, RAI1, HMGXB4, MYCBP2, FUS, AC068134.10, PABPC1, SFPQ, SH3RF1, PABIR2, CH17-472G23.4, FAM24A, HIVEP2, CHAMP1, DOCK5, SCAF8, DNHD1, IPO8, VPS13D, SSH1, SRSF4, DROSHA,
EIF4G3, SAFB, AP3D1, MDN1, NUP214, ATP11A, ITSN2, ILF3, GATAD2B, E2F3, UGGT1, NPEPPS, DIRAS1, COX6CP1, ARID2, AC124914.3, RBM33, HNRNPDL, NBPF26, BRWD3, TECTA, PKD1P6, UBR5, ZC3H11A, PPP1R15B,
GABRQ, DYNC1H1, INO80D, PATL1, LCOR, TXNRD3, RBBP6, UBAP2L, AKAP8, PHF2, NBPF14, TRIM25, PRPF38B, KMT2B, MED13, SP1, AKAP11, TCEA1P4, SNX18P9, TIAL1, AHCTF1, MIEF1, GSK3B, TSC1, ZFP91

Transcription factor: SPEN (spen family transcriptional repressor)
